Phenotype: Type A brachydactyly
Species: Homo sapiens
Database: Human Phenotype Ontology gene annotations
Identifier: HP:0009370
Parent terms: is a Brachydactyly
Child terms with annotated genes: Short middle phalanx of the 5th finger (25); Type A1 brachydactyly (1); Type A2 brachydactyly (3)

Genes with this phenotype in their diseases (1):
- SCNM1 (sodium channel modifier 1): orofaciodigital syndrome 19 (OMIM:620107, 4/4)

Further genes annotated to more specific terms (26):
WNT5A ZRSR2 GeneID:105259599 GNB2 RBBP8 GJA1 ROR2 GDF5 ERF HOXD13 TFAP2B BMPR1B DVL1 TBX5 SRCAP HOXA13 BMP2 RUNX2 PUF60 RAI1 NOG MYCN PUM1 NIN IGF2
PTH1R
